Organism: Homo sapiens
Source: Harmonizome dataset DisGeNET Gene-Disease Associations
Set type: disease
Association: gene-disease associations curated from genetic association studies
Measurement: genetic association by data aggregation from genome-wide association and other genetic association studies

Genes (17):
- TGFB1 (transforming growth factor beta 1)
- VIM (vimentin)
- TRAM1 (translocation associated membrane protein 1)
- CDKN1A (cyclin dependent kinase inhibitor 1A)
- KLF4 (KLF transcription factor 4)
- TICAM2 (TIR domain containing adaptor molecule 2)
- SLC12A9 (solute carrier family 12 member 9)
- BMP7 (bone morphogenetic protein 7)
- CIB1 (calcium and integrin binding 1)
- CDKN1B (cyclin dependent kinase inhibitor 1B)
- DES (desmin)
- MMP14 (matrix metallopeptidase 14)
- TMED7 (transmembrane p24 trafficking protein 7)
- TMED7-TICAM2 (TMED7-TICAM2 readthrough)
- SKP2 (S-phase kinase associated protein 2)
- HGF (hepatocyte growth factor)
- TGIF2 (TGFB induced factor homeobox 2)

Gene set: Corneal Fibrosis
Link: https://www.disgenet.org/browser/0/1/0/C0521720
